# bis(5'-adenosyl)-triphosphatase activity

Organism: Candida dubliniensis CD36
Source: Gene Ontology annotations
Aspect: molecular function
Evidence codes: IEA electronic annotation

Catalysis of the reaction: P(1),P(3)-bis(5'-adenosyl) triphosphate + H2O = ADP + AMP + 2 H+.

Genes annotated directly (1):
- CD36_52040 (polyphosphatase): enables, IEA

Identifier: GO:0047710
Parent terms: is a pyrophosphatase activity
